Organism: Homo sapiens
Source: Enrichr library Rummagene kinases
Set type: gene sets mined from supplementary tables of open-access papers
Resource: https://rummagene.com/

Genes (54):
ACTRT2, AMN, ANGPT4, ARL4A, ASF1A, B4GALNT3, CAMSAP3, CLRN2, COPG1, DAZAP1, DDX3Y, DEFB105A, DEFB105B, EIF3L, EPDR1, ESRP2, GNB2, GSDMD, HLTF, HPX, ISLR, MESD, METTL8, MYO6, NDUFAF5,
NME8, OR13G1, PAPSS2, PCYOX1, PGAP2, PRDX5, RAD54L2, RIN1, RPL32, RXRA, SOWAHC, THOC6, TIGD5, TRIM55, TRMT10B, TTBK2, TUBAL3, UHRF1, UTP4, UXS1, ZBTB26, ZNF410, ZNF486, ZNF506, ZNF526,
ZNF541, ZNF679, ZNF722, ZNF735

Gene list: PMC10245467-mmc3.pdf-85-MAST3 MAST3
Study: PMC10245467
